Organism: Candidozyma auris
Source: Gene Ontology annotations
Aspect: biological process
Evidence codes: IEA electronic annotation

Genes annotated directly (1):
- B9J08_002798: acts upstream of or within, IEA

GO term: unsaturated fatty acid biosynthetic process
The chemical reactions and pathways resulting in the formation of an unsaturated fatty acid, any fatty acid containing one or more double bonds between carbon atoms.
Identifier: GO:0006636
Synonyms: unsaturated fatty acid anabolism; unsaturated fatty acid biosynthesis; unsaturated fatty acid formation; unsaturated fatty acid synthesis
Parent terms: is a fatty acid biosynthetic process; is a unsaturated fatty acid metabolic process
